microRNA set: ANKRD10
Species: Homo sapiens
Database: miEAA, NPInter mature

microRNAs (51):
- hsa-miR-3065-3p
- hsa-miR-632
- hsa-miR-194-5p
- hsa-miR-802
- hsa-miR-34a-3p
- hsa-miR-141-3p
- hsa-miR-654-3p
- hsa-miR-1197
- hsa-miR-1252-5p
- hsa-miR-589-3p
- hsa-miR-335-3p
- hsa-miR-1266-5p
- hsa-miR-4292
- hsa-miR-502-3p
- hsa-miR-629-3p
- hsa-miR-4252
- hsa-miR-514b-3p
- hsa-miR-664a-3p
- hsa-miR-582-3p
- hsa-miR-29b-1-5p
- hsa-miR-29a-3p
- hsa-miR-1184
- hsa-miR-758-3p
- hsa-miR-4328
- hsa-miR-34c-5p
- hsa-miR-106a-3p
- hsa-miR-19b-1-5p
- hsa-miR-200a-3p
- hsa-miR-409-3p
- hsa-miR-1972
- hsa-miR-574-3p
- hsa-miR-612
- hsa-miR-1285-3p
- hsa-miR-29c-3p
- hsa-miR-449b-3p
- hsa-miR-767-3p
- hsa-miR-1206
- hsa-miR-3130-3p
- hsa-miR-579-3p
- hsa-miR-4272
- hsa-miR-2113
- hsa-miR-449a
- hsa-miR-544a
- hsa-miR-501-3p
- hsa-miR-4288
- hsa-miR-500a-3p
- hsa-miR-514a-3p
- hsa-miR-593-3p
- hsa-miR-29b-2-5p
- hsa-miR-19b-2-5p
- hsa-miR-489-3p
